PRCP (Homo sapiens): relations recorded in MSigDB transcription factor motif sets

PRCP has its expression controlled by ELK1; LEF1; MAZ; PCBP1; SP1.